microRNA set: Endocrine Gland Neoplasms
Species: Homo sapiens
Database: miEAA, HMDD precursor

microRNAs (24):
- hsa-mir-195
- hsa-mir-31
- hsa-mir-141
- hsa-mir-183
- hsa-mir-25
- hsa-mir-205
- hsa-mir-206
- hsa-mir-200b
- hsa-mir-30a
- hsa-mir-429
- hsa-mir-222
- hsa-mir-613
- hsa-mir-29a
- hsa-mir-126
- hsa-mir-595
- hsa-let-7b
- hsa-mir-21
- hsa-mir-200c
- hsa-mir-200a
- hsa-mir-539
- hsa-mir-146b
- hsa-mir-221
- hsa-mir-137
- hsa-mir-584
